Set: PMC3737318-NIHMS474659-supplement-1.pdf-27-ETV1 ETV1
Species: Homo sapiens
Database: Enrichr library Rummagene transcription factors
Study: PMC3737318
Set type: gene sets mined from supplementary tables of open-access papers
Resource: https://rummagene.com/

Genes (15):
ABCC4 ACSL3 ADAM7 CENPN EAF2 ELL2 FKBP5 GNMT HERC3 KLK1 MAF MED28 MPHOSPH9 NKX3-1 NNMT
